abnormal zygomaticus muscle morphology
Mus musculus, Mouse Genome Informatics, Mammalian Phenotype annotations of single-gene genotypes

any structural anomaly of the zygomaticus major and/or minor facial muscles that originate from the body of the zygoma and pass downwards to insert into the corner of the mouth and lateral aspect of the upper lip, respectively; these muscles receive their nerve supply on their deep surface from the zygomatic and buccal branches of the facial nerve and lift the corners of the mouth

Identifier: MP:0030184
Parent terms: is a abnormal facial muscle morphology; is a abnormal cheek morphology

Genes whose perturbation gives this phenotype (1):
- Hoxb1 (homeobox B1): Hoxb1<tm1Mrc>/Hoxb1<tm1Mrc> PMID:8898234; Hoxb1<tm2Mrc>/Hoxb1<tm2Mrc> PMID:8898234
